Set: Thrombocytopenia 2
Species: Homo sapiens
Database: Enrichr library Rare Diseases AutoRIF Gene Lists
Set type: genes associated with a disease
Resource: https://amp.pharm.mssm.edu/geneshot/

Genes (52):
- ACBD5 (acyl-CoA binding domain containing 5)
- ACR (acrosin)
- AGA (aspartylglucosaminidase)
- ANKRD26 (ankyrin repeat domain 26)
- ASXL1 (ASXL transcriptional regulator 1)
- BCR (BCR activator of RhoGEF and GTPase)
- BID (BH3 interacting domain death agonist)
- BOC (BOC cell adhesion associated, oncogene regulated)
- BRAF (B-Raf proto-oncogene, serine/threonine kinase)
- BTC (betacellulin)
- CD34 (CD34 molecule)
- CDK4 (cyclin dependent kinase 4)
- CDK6 (cyclin dependent kinase 6)
- CIC (capicua transcriptional repressor)
- CXCL12 (C-X-C motif chemokine ligand 12)
- DDC (dopa decarboxylase)
- EGFR (epidermal growth factor receptor)
- ERBB2 (erb-b2 receptor tyrosine kinase 2)
- FCGR2A (Fc gamma receptor IIa)
- FCGR3A (Fc gamma receptor IIIa)
- FLI1 (Fli-1 proto-oncogene, ETS transcription factor)
- FURIN (furin, paired basic amino acid cleaving enzyme)
- GAN (gigaxonin)
- GEM (GTP binding protein overexpressed in skeletal muscle)
- GPI (glucose-6-phosphate isomerase)
- IGF1R (insulin like growth factor 1 receptor)
- JAK2 (Janus kinase 2)
- KIT (KIT proto-oncogene, receptor tyrosine kinase)
- KRAS (KRas proto-oncogene, GTPase)
- MASTL (microtubule associated serine/threonine kinase like)
- MGMT (O-6-methylguanine-DNA methyltransferase)
- MPL (MPL proto-oncogene, thrombopoietin receptor)
- MYH9 (myosin heavy chain 9)
- NODAL (nodal growth differentiation factor)
- NUCLEOLIN (nucleolin multifunctional protein)
- OSCAR (osteoclast associated Ig-like receptor)
- PDGFRB (platelet derived growth factor receptor beta)
- PF4 (platelet factor 4)
- PIK3CA (phosphatidylinositol-4,5-bisphosphate 3-kinase catalytic subunit alpha)
- POLI (DNA polymerase iota)
- PTS (6-pyruvoyltetrahydropterin synthase)
- RECK (reversion inducing cysteine rich protein with kazal motifs)
- RHO (rhodopsin)
- RUNX1 (RUNX family transcription factor 1)
- SRL (sarcalumenin)
- THBS1 (thrombospondin 1)
- TLE5 (TLE family member 5, transcriptional modulator)
- TNF (tumor necrosis factor)
- TPO (thyroid peroxidase)
- VEGFA (vascular endothelial growth factor A)
- VWF (von Willebrand factor)
- XPO1 (exportin 1)
